# PAK4

Organism: Homo sapiens
Source: miEAA, NPInter mature

microRNAs (5):
- hsa-miR-1229-3p
- hsa-miR-193a-3p
- hsa-miR-193b-3p
- hsa-miR-324-3p
- hsa-miR-744-3p
